Gene group: Protein phosphatases, Mg2+/Mn2+ dependent (PPM)
Species: Homo sapiens
Database: HGNC gene groups
Description: The PPM family, which includes PP2C [PPM1] and pyruvate dehydrogenase phosphatase, are enzymes with Mn2+/Mg2+ metal ions that are resistant to classic inhibitors and toxins of the PPP family. References: PMID:18066953.
Identifier: HGNC group 701
Parent terms: subgroup of Serine/threonine phosphatases

Members (18):
ILKAP, PDP1, PDP2, PHLPP1, PHLPP2, PPM1A, PPM1B, PPM1D, PPM1E, PPM1F, PPM1G, PPM1H, PPM1J, PPM1K, PPM1L, PPM1M, PPM1N, PPTC7
